Organism: Arabidopsis thaliana
Source: Gene Ontology annotations
Aspect: biological process
Evidence codes: IMP mutant phenotype

Genes annotated directly (1):
- AT3G57630 (exostosin family protein): involved in, IMP PMID:28358137

Further genes annotated to more specific terms (12):
AT1G27120, AT1G33430, AT1G74800, AT2G25300, AT3G06440, AT3G26380, AT3G49880, AT4G21060, AT4G32120, AT5G53340, AT5G62620, AT5G67540

GO term: cell wall proteoglycan metabolic process
The chemical reactions and pathways involving cell wall peptidoglycan, a group of glycoproteins that consist of a core-protein backbone O-glycosylated by one or more complex carbohydrates.
Identifier: GO:0010384
Synonyms: cell wall proteoglycan metabolism
Parent terms: is a proteoglycan metabolic process; is a cell wall macromolecule metabolic process
Child terms with annotated genes: arabinogalactan protein metabolic process (12)
